Organism: Homo sapiens
Source: DGIdb

Targets (10):
- CACNA1C (calcium voltage-gated channel subunit alpha1 C): blocker, inhibitor; ChEMBL, GuideToPharmacology, TEND, TdgClinicalTrial
- CACNA1D (calcium voltage-gated channel subunit alpha1 D): blocker, inhibitor; ChEMBL, GuideToPharmacology
- CACNA1F (calcium voltage-gated channel subunit alpha1 F): blocker, inhibitor; ChEMBL, GuideToPharmacology
- CACNA1S (calcium voltage-gated channel subunit alpha1 S): blocker, inhibitor; ChEMBL, GuideToPharmacology
- CACNA2D1 (calcium voltage-gated channel auxiliary subunit alpha2delta 1): TEND, TdgClinicalTrial
- CYP2C19 (cytochrome P450 family 2 subfamily C member 19): DTC
- CYP2C9 (cytochrome P450 family 2 subfamily C member 9): DTC
- CYP3A4 (cytochrome P450 family 3 subfamily A member 4): DTC
- NR1I2 (nuclear receptor subfamily 1 group I member 2): PharmGKB
- SLC25A20 (solute carrier family 25 member 20): TTD

Compound: ISRADIPINE
